# OSR2 (odd-skipped related transciption factor 2) (part 1 of 2)

Organism: Homo sapiens
Source: TFLink, small- and large-scale evidence

Targets (4450):
A2ML1, AAAS, ABAT, ABCA10, ABCA3, ABCA7, ABCB10, ABCB7, ABCB9, ABCC10, ABCD2, ABCD3, ABCF1, ABCG4, ABHD10, ABHD12, ABHD13, ABHD16A, ABHD17B, ABHD17C, ABHD2, ABHD3, ABLIM1, ABLIM2, ABR,
ABRACL, ABTB2, ABTB3, ACAA2, ACACA, ACADM, ACAP3, ACAT2, ACBD3, ACBD5, ACE, ACHE, ACIN1, ACKR2, ACOT7, ACOX1, ACP3, ACSF2, ACSL3, ACSL4, ACSL6, ACSS1, ACSS2, ACTN1, ACTR3,
ACVR1, ADAM15, ADAM17, ADAMTS1, ADAMTS16, ADAMTS19, ADAMTS3, ADAMTS6, ADAMTSL5, ADAP2, ADAR, ADARB2, ADCK1, ADCK5, ADCY6, ADCY7, ADCYAP1, ADD3, ADGRA2, ADGRE5, ADGRF2P, ADGRF3, ADGRL1, ADGRL2, ADGRV1,
ADIPOR1, ADISSP, ADK, ADORA1, ADPRHL1, ADRA1A, ADRA1D, ADRA2A, ADRA2C, ADSL, AFAP1, AFF3, AFF4, AFG1L, AFG3L2, AGAP3, AGBL5, AGFG2, AGGF1, AGL, AGPAT2, AGPAT3, AGPAT5, AGPS, AGTPBP1,
AHCYL1, AHNAK, AHR, AIG1, AIRIM, AJUBA, AK3, AKAP10, AKAP13, AKAP7, AKIP1, AKIRIN2, AKNA, AKR7A2, AKT3, ALAD, ALCAM, ALDH1A2, ALDH3A1, ALDH3A2, ALDH7A1, ALDOA, ALG3, ALKBH5, ALOXE3,
ALYREF, AMACR, AMBRA1, AMIGO2, AMOT, AMOTL1, AMPD2, AMPD3, AMZ2, ANAPC11, ANAPC13, ANAPC2, ANG, ANK1, ANK2, ANK3, ANKDD1B, ANKEF1, ANKIB1, ANKMY2, ANKRD10, ANKRD11, ANKRD12, ANKRD13B, ANKRD16,
ANKRD18A, ANKRD18B, ANKRD20A3P, ANKRD20A4P, ANKRD20A8P, ANKRD24, ANKRD28, ANKRD37, ANKRD40, ANKRD42, ANKRD44, ANKRD54, ANKRD6, ANKRD65, ANKS1B, ANKS3, ANO3, ANO5, ANO6, ANO8, ANTKMT, ANXA1, ANXA11, ANXA2, ANXA2R,
ANXA3, ANXA9, AOPEP, AP1G1, AP1G2, AP1S2, AP2B1, AP3B1, AP3M1, AP3M2, AP4B1, AP4S1, AP5M1, APAF1, APBB2, APC, APC2, APH1A, APH1B, APLN, APLP1, APOBEC3B, APOBEC3C, APOBEC3D, APOBEC3H,
APOLD1, APOO, APOOL, APP, APRT, AQP10, ARAP2, ARB2A, ARF3, ARF4, ARF5, ARFGAP3, ARFGEF1, ARHGAP10, ARHGAP11B, ARHGAP12, ARHGAP17, ARHGAP24, ARHGAP27, ARHGAP29, ARHGAP32, ARHGAP4, ARHGAP40, ARHGAP45, ARHGAP5,
ARHGEF10, ARHGEF18, ARHGEF2, ARHGEF26, ARHGEF28, ARHGEF37, ARHGEF6, ARHGEF7, ARHGEF9, ARID1A, ARID1B, ARID3B, ARID5B, ARIH1, ARL3, ARL4C, ARL5B, ARL6IP1, ARL6IP4, ARL8B, ARMC2, ARMC3, ARMC7, ARMH4, ARNT,
ARPC3, ARPC5, ARPC5L, ARRB2, ARRDC1, ARRDC2, ARRDC3, ARSK, ARV1, ARVCF, ASB1, ASB2, ASCC1, ASCC2, ASDURF, ASF1A, ASGR1, ASH1L, ASH2L, ASIC1, ASIC2, ASIP, ASNS, ASNSD1, ASPH,
ASPHD1, ASPM, ASPSCR1, ASTE1, ASXL2, ATAD1, ATAD2, ATAD3A, ATF1, ATF2, ATF4, ATF7IP, ATG12, ATG3, ATG5, ATIC, ATL2, ATM, ATN1, ATOH8, ATOSA, ATOSB, ATOX1, ATP10D, ATP11A,
ATP11C, ATP1B1, ATP23, ATP2A3, ATP2B1, ATP2B4, ATP2C1, ATP4A, ATP5F1E, ATP5IF1, ATP5PB, ATP5PF, ATP6V0A2, ATP6V0D2, ATP6V1F, ATP7A, ATP8A1, ATPAF1, ATPAF2, ATR, ATRX, ATXN2, ATXN3, ATXN7, ATXN7L1,
AURKAIP1, AUTS2, AVL9, AVPI1, AXIN2, AXL, B2M, B3GNT4, B4GALNT3, B4GALT3, B4GALT6, BACH1, BACH2, BAG4, BAG6, BAHCC1, BAIAP2, BAIAP3, BAK1, BANF1, BARX2, BASP1, BATF3, BAX, BAZ1A,
BAZ2A, BAZ2B, BBLN, BBOF1, BBS12, BBS2, BBS7, BCAP29, BCAR1, BCAR3, BCAS4, BCKDK, BCL2L1, BCL2L12, BCL6, BCO1, BDKRB2, BECN1, BEGAIN, BEND3, BEND6, BEST1, BET1L, BFSP1, BGLAP,
BHLHA15, BHLHE40, BHLHE41, BICD1, BICDL1, BICRAL, BIRC2, BIVM, BLM, BLOC1S1, BLTP1, BLTP2, BLTP3A, BLZF1, BMAL1, BMAL2, BMP8B, BMPER, BMPR1A, BMPR2, BMS1, BNC2, BOLA1, BORA, BORCS7,
BORCS7-ASMT, BPIFC, BPTF, BRAT1, BRCA1, BRD2, BRD4, BRF1, BRF2, BRI3, BRINP2, BRIX1, BRMS1, BRPF1, BRWD1, BSCL2, BSG, BST2, BSX, BTAF1, BTBD1, BTF3L4, BUD31, BYSL, BZW2,
C11orf52, C11orf65, C11orf71, C11orf91, C12orf43, C12orf76, C14orf93, C15orf61, C15orf62, C17orf100, C17orf75, C18orf32, C19orf12, C19orf38, C19orf53, C1D, C1GALT1C1L, C1orf198, C1orf21, C1orf54, C1orf56, C1QTNF1, C1QTNF6, C1RL, C20orf141,
C20orf203, C20orf204, C22orf46P, C2orf15, C3orf80, C4orf33, C4orf51, C5AR1, C5orf22, C5orf34, C6orf118, C6orf47, C6orf58, C6orf62, C9, C9orf78, C9orf85, CA14, CAAP1, CAB39, CAB39L, CABLES1, CABLES2, CACHD1, CACNA1A,
CACNA1D, CACNB2, CACNG2, CACUL1, CADM2, CAGE1, CALM1, CALM2, CALM3, CAMK2N1, CAMK2N2, CAMSAP2, CAMTA1, CAND1, CAND2, CANX, CAP1, CAP2, CAPN15, CAPN2, CAPNS1, CAPS2, CAPZA1, CAPZA2, CAPZB,
CARD10, CARMIL2, CARS2, CASP7, CAST, CASTOR2, CASTOR3P, CATSPERD, CATSPERG, CBFA2T2, CBLN3, CBX3, CBX4, CBX5, CBX8, CC2D1B, CCAR2, CCBE1, CCDC102B, CCDC106, CCDC107, CCDC112, CCDC12, CCDC136, CCDC137,
CCDC14, CCDC159, CCDC163, CCDC169, CCDC175, CCDC183, CCDC187, CCDC192, CCDC200, CCDC28B, CCDC33, CCDC34, CCDC43, CCDC57, CCDC59, CCDC62, CCDC7, CCDC77, CCDC83, CCDC85C, CCDC88A, CCDC88C, CCDC9, CCDC91, CCHCR1,
CCL2, CCN5, CCNC, CCND1, CCND3, CCNI, CCNL1, CCNO, CCNT1, CCNY, CCNYL1, CCP110, CCPG1, CCR10, CCS, CCSAP, CCT2, CCT3, CCT6B, CCT7, CCT8, CD164, CD276, CD2BP2, CD320,
CD37, CD55, CD59, CD63, CD68, CD79A, CD8A, CD99L2, CDC123, CDC14A, CDC14B, CDC23, CDC37, CDC42, CDC42BPA, CDC42EP4, CDC42SE1, CDC7, CDC73, CDCA2, CDCA3, CDCA4, CDCA7, CDCA7L, CDCA8,
CDH2, CDH22, CDH24, CDIN1, CDIPT, CDK1, CDK11A, CDK11B, CDK12, CDK13, CDK14, CDK18, CDK19, CDK4, CDK5R1, CDK5R2, CDK5RAP1, CDK5RAP2, CDK6, CDK8, CDKL5, CDKN2C, CDKN2D, CDYL2, CEACAM21,
CEBPA, CEBPG, CELF2, CELSR1, CELSR2, CEMP1, CEND1, CENPK, CENPM, CENPT, CENPU, CENPX, CEP112, CEP120, CEP126, CEP15, CEP152, CEP164, CEP250, CEP55, CEP57L1, CEP63, CEP68, CEP76, CEP83,
CEP97, CERCAM, CFAP161, CFAP20, CFAP206, CFAP251, CFAP263, CFAP298, CFAP298-TCP10L, CFAP300, CFAP410, CFAP43, CFAP57, CFAP61, CFAP65, CFAP97, CFAP99, CFDP1, CFL1, CFL2, CFLAR, CHAC1, CHCHD1, CHCHD3, CHCHD5,
CHCT1, CHD1, CHD1L, CHD2, CHD3, CHD5, CHD6, CHD7, CHD9, CHEK2, CHIC2, CHKB, CHKB-CPT1B, CHLSN, CHMP1B, CHMP3, CHMP7, CHN1, CHP1, CHPF, CHRAC1, CHRM1, CHRNA5, CHRNA7, CHRNB1,
CHRNE, CHST11, CHST14, CHSY3, CIAO1, CIC, CILK1, CIMAP3, CIROP, CIRSR, CISD1, CITED2, CIZ1, CKB, CLASP1, CLASP2, CLCN3, CLCN6, CLCN7, CLDN23, CLDN4, CLIC1, CLIC4, CLIP1, CLN3,
CLN5, CLN8, CLOCK, CLPB, CLPTM1L, CLSPN, CLSTN1, CLSTN3, CLTA, CLTC, CLTCL1, CMKLR2, CMTM6, CMTR2, CNBD2, CNGA1, CNIH3, CNN2, CNN3, CNNM3, CNOT12, CNOT2, CNOT7, CNR1, CNTD1,
CNTN1, CNTNAP1, COA3, COA5, COCH, COIL, COL13A1, COL14A1, COL17A1, COL24A1, COL25A1, COL6A5, COL8A1, COL9A3, COMMD10, COMMD3, COMMD4, COMMD6, COMT, COP1, COPA, COPS4, COPS7A, COPS7B, COPS9,
COPZ1, COQ10A, COQ10B, COQ5, COQ6, COQ8A, COQ8B, CORO1A, CORO2A, CORO6, COX11, COX14, COX18, COX20, COX6B1, COX7A2L, COXFA4, CPA6, CPD, CPEB1, CPEB2, CPEB3, CPLX2, CPM, CPNE8,
CPOX, CPSF1, CPSF2, CPSF4, CPSF4L, CPT1A, CPVL, CPZ, CRACD, CRACR2A, CRAMP1, CREB3L4, CREB5, CREBBP, CREBL2, CREBRF, CREBZF, CREM, CRIPTO, CRISPLD1, CRK, CRKL, CRLF3, CRNKL1, CRTAC1,
CRYZL1, CS, CSAD, CSDE1, CSK, CSNK1A1, CSNK1D, CSNK1G1, CSNK2B, CSPG4, CSRNP2, CSRNP3, CSRP2, CSTF2T, CSTPP1, CTBP2, CTC1, CTDP1, CTDSP1, CTDSP2, CTDSPL, CTDSPL2, CTH, CTNNA1, CTNNAL1,
CTNNB1, CTNNBIP1, CTPS1, CTR9, CTSB, CTSC, CTTNBP2, CUL3, CUL4A, CUL4B, CUL9, CUX1, CXADR, CXCL1, CXCL16, CXCL2, CXCL3, CXCL8, CXCR4, CYB5B, CYB5D2, CYGB, CYP26A1, CYP27B1, CYP2E1,
CYP2R1, CYP2S1, CYP39A1, CYP4V2, CYP4X1, CYREN, CYRIB, CYTH1, DAAM1, DAB2, DACH1, DAGLB, DAPP1, DARS1, DAZAP1, DBNDD1, DBNDD2, DBNL, DCAF11, DCAF4, DCAF5, DCAF6, DCAF7, DCBLD2, DCDC2,
DCDC2B, DCLK1, DCLRE1B, DCLRE1C, DCPH1, DCUN1D2, DDAH2, DDB1, DDB2, DDIT4, DDN, DDOST, DDR1, DDX10, DDX20, DDX27, DDX39A, DDX39B, DDX3X, DDX42, DDX47, DDX50, DDX51, DDX54, DDX55,
DDX56, DDX59, DELE1, DENND1B, DENND2B, DENND3, DENND4B, DENND5A, DENR, DEPDC1, DEPDC7, DERA, DERL2, DESI1, DESI2, DGKE, DGKQ, DHCR7, DHFR2, DHRS11, DHRS13, DHRS3, DHRS7, DHRSX, DHTKD1,
DHX33, DHX35, DHX36, DIABLO, DIAPH1, DIAPH3, DICER1, DIDO1, DIP2C, DIP2C-AS1, DIPK2A, DIRAS2, DISC1, DIXDC1, DKK1, DKK2, DLC1, DLEU1, DLG3, DLG5, DLL3, DLX2, DLX4, DLX6, DMAC2L,
DMAP1, DMKN, DMRTA1, DMXL1, DNAAF4, DNAAF8, DNAH12, DNAH6, DNAI1, DNAJB1, DNAJB12, DNAJB2, DNAJB4, DNAJB6, DNAJB9, DNAJC17, DNAJC18, DNAJC22, DNAJC25, DNAJC25-GNG10, DNAJC5B, DNAJC9, DNAL4, DNASE1, DNASE2,
DNM1, DNM1L, DNPEP, DNTTIP1, DOCK11, DOCK3, DOCK4, DOK1, DONSON, DOP1A, DOP1B, DPF1, DPF3, DPH5, DPP8, DPP9, DPYSL2, DR1, DRC10, DRC8, DRD4, DRG1, DRG2, DROSHA, DSCC1,
DSE, DST, DSTN, DSTYK, DTD1, DTNA, DTWD1, DTWD2, DUSP1, DUSP12, DUSP14, DUSP4, DUSP5, DUSP6, DUT, DXO, DYM, DYNC1I1, DYNC2H1, DYNC2I1, DYNLL1, DYNLRB1, DYNLT1, DYNLT3, DYRK1A,
DYRK2, DYSF, DZANK1, DZIP1L, E2F3, E2F6, E2F7, EAF1, EAPP, EBF1, EBF4, EBNA1BP2, EBPL, ECE1, ECE2, ECH1, ECI1, ECM1, ECT2, EDA, EDA2R, EDC4, EDEM2, EDEM3, EEF1A1,
EEF1AKMT4, EEF1AKMT4-ECE2, EEF1D, EEF1E1, EEF1E1-BLOC1S5, EEF2, EEF2K, EFCAB11, EFCAB14, EFCAB5, EFCAB7, EFHC1, EFL1, EFNA1, EFNA3, EFNA5, EFNB2, EFNB3, EGLN1, EGLN2, EGR2, EGR3, EHBP1L1, EHD1, EHD4,
EHMT1, EHMT2, EID1, EIF1, EIF1AD, EIF1AX, EIF2AK4, EIF2B2, EIF2B3, EIF2B5, EIF3G, EIF3H, EIF3K, EIF4A1, EIF4EBP1, EIF4EBP2, EIF4G2, EIF4H, EIF6, EIPR1, ELAC2, ELAVL1, ELF1, ELF3, ELK1,
ELK3, ELL, ELL2, ELL3, ELMO2, ELMOD1, ELMOD3, ELOA, ELOVL1, ELP3, ELSPBP1, EMB, EMC3, EMC6, EMC7, EMC9, EML1, EML2, EMP2, EMX2, EN2, ENAH, ENC1, ENKUR, ENO1,
ENO2, ENPEP, ENPP5, ENTPD6, ENTREP2, ENY2, EOGT, EOLA1, EOMES, EP300, EP400, EPAS1, EPB41, EPB41L2, EPB41L4A, EPCAM, EPDR1, EPHA2, EPHA4, EPHA5, EPHB1, EPHX1, EPHX3, EPM2A, EPM2AIP1,
EPN2, EPN3, EPOR, EPRS1, EPS15, ERAL1, ERAP1, ERBB2, ERBB3, ERC1, ERCC5, ERG, ERG28, ERGIC1, ERGIC2, ERGIC3, ERICH1, ERLIN1, ERMP1, ERRFI1, ESAM, ESRP1, ESRP2, ESYT1, ETFBKMT,
ETHE1, ETNK2, ETS2, ETV1, ETV4, ETV5, EVA1A, EVA1C, EVI5, EVI5L, EVL, EXD1, EXD2, EXD3, EXOC1L, EXOC4, EXOC5, EXOC6, EXOC7, EXOSC3, EXPH5, EXT1, EXTL2, EXTL3, EYA1,
EYA4, EZH1, F11R, F2RL1, F3, F5, F8, FA2H, FAAH, FAAH2, FAAP100, FAAP20, FADS1, FADS2, FAF1, FAM107B, FAM111B, FAM114A2, FAM117B, FAM131A, FAM131B, FAM133A, FAM133B, FAM135A, FAM13A,
FAM13C, FAM151B, FAM169A, FAM171A2, FAM174A, FAM174C, FAM177A1, FAM181B, FAM182B, FAM204A, FAM20C, FAM217B, FAM219A, FAM222B, FAM227B, FAM53B, FAM76A, FAM81A, FAN1, FANCC, FANCM, FANK1, FARP1, FASTKD5, FAT3,
FAT4, FAXDC2, FBF1, FBH1, FBLN1, FBXL14, FBXL15, FBXL19, FBXL20, FBXO11, FBXO17, FBXO2, FBXO22, FBXO24, FBXO27, FBXO32, FBXO36, FBXO4, FBXO44, FBXO6, FBXO7, FBXW2, FBXW7, FBXW8, FCHO1,
FCHSD2, FCRLA, FDFT1, FDX1, FEM1B, FEN1, FERMT2, FGD4, FGF1, FGF13, FGF19, FGF21, FGF5, FGF9, FGFR2, FGFRL1, FGGY, FHAD1, FHIP2B, FHL1, FIBCD1, FIGNL1, FIS1, FIZ1, FKBP10,
FKBP1B, FKBP2, FKBP3, FLAD1, FLOT1, FLVCR1, FMN1, FMN2, FMO5, FNBP4, FNDC1, FNDC3B, FNIP2, FNTA, FOSL2, FOXA2, FOXB1, FOXD1, FOXJ1, FOXJ2, FOXJ3, FOXK2, FOXN2, FOXO1, FOXO3,
FOXP1, FOXP2, FOXQ1, FPGS, FRAS1, FRAT1, FRAT2, FREM1, FRG1, FRMD3, FRMD4A, FRMD4B, FRMD5, FRMD6, FRMPD2, FRS2, FRS3, FRY, FRYL, FSAF1, FSD1L, FSTL1, FSTL4, FTCD, FTH1,
FTO, FUCA2, FUNDC2, FURIN, FUT1, FUZ, FXR2, FXYD2, FYN, FZD1, FZD5, FZD9, G2E3, G6PC3, GAB1, GABARAP, GABARAPL1, GABBR1, GABPA, GABPB2, GADD45A, GADD45B, GAL3ST1, GAL3ST4, GALC,
GALE, GALK2, GALNT11, GALNT12, GALNT2, GALNT3, GALNT7, GALNT9, GALNTL5, GAPDH, GAS1, GAS2L3, GAS6, GATA6, GATB, GBA1, GCAT, GCC2, GCHFR, GCLM, GCN1, GCNT2, GDAP2, GDE1, GDF5,
GDF9, GDPD1, GDPD3, GDPD5, GEMIN5, GEMIN7, GEMIN8, GET1, GFER, GFI1, GFRA3, GFUS, GGA2, GGT1, GHR, GIN1, GIPR, GIT1, GJA1, GLB1L, GLB1L3, GLCE, GLDC, GLI2, GLI3,
GLI4, GLIPR1L2, GLRB, GLRX, GLRX3, GLS, GLT8D2, GLUL, GLYCTK, GMDS, GMEB1, GML, GMNC, GMNN, GMPPA, GMPS, GNAI2, GNAL, GNAS, GNAT2, GNB4, GNG2, GNG5, GNL1, GNL3,
GNPAT, GOLGA1, GOLGA3, GOLGA5, GOLGA8B, GOLIM4, GOLM1, GOLPH3, GON7, GORASP1, GORASP2, GOSR2, GOT1, GPA33, GPAM, GPANK1, GPAT3, GPATCH8, GPBP1, GPC1, GPC4, GPER1, GPHN, GPI, GPLD1,
GPM6B, GPN1, GPR108, GPR146, GPR158, GPR180, GPRC5C, GPS1, GPSM3, GPT2, GPX1, GRAMD1A, GRAMD1B, GRAMD2B, GRAMD4, GRB2, GREB1L, GRHL3, GRIP1, GRK3, GRK5, GRM4, GRN, GSE1, GSK3B,
GSPT1, GSR, GSTK1, GSTO2, GSTP1, GSX1, GTF2A2, GTF2E2, GTF2H2C, GTF2I, GTF3C3, GTF3C4, GTPBP1, GTPBP2, GTPBP3, GUCY1A1, GUCY1B1, GULP1, GXYLT1, GXYLT2, GZF1, H1-0, H1-2, H2AC11, H2AC21,
H2BC15, H3-3A, H3C1, HACD3, HADHB, HAPSTR1, HAT1, HAUS2, HBP1, HBS1L, HCAR3, HCFC2, HDAC10, HDAC11, HDAC2, HDAC5, HDGF, HDHD2, HEBP2, HELZ, HERC3, HERC5, HERC6, HERPUD2, HES1,
HES4, HES7, HEXA, HEXIM1, HEY1, HEY2, HGSNAT, HHAT, HIC1, HIGD1A, HINT3, HIPK1, HIRIP3, HIVEP1, HIVEP3, HLA-DMA, HLA-DQA1, HLCS, HMBS, HMGA2, HMGB1, HMGB2, HMGCL, HMGCLL1, HMGN1,
HMGN2, HMGN4, HNF4G, HNRNPA0, HNRNPA1, HNRNPA2B1, HNRNPC, HNRNPD, HNRNPF, HNRNPH3, HNRNPL, HNRNPLL, HNRNPM, HNRNPU, HNRNPUL1, HOMER1, HOOK2, HOXA1, HOXA10, HOXA11, HOXA3, HOXA4, HOXA5, HOXA7, HOXA9,
HOXB3, HOXB4, HOXB5, HOXB7, HOXB9, HOXC11, HOXC4, HOXC5, HOXD11, HP1BP3, HPS6, HR, HRCT1, HS1BP3, HS2ST1, HS3ST2, HS3ST3A1, HS3ST3B1, HS3ST5, HS6ST3, HSD17B14, HSF2, HSF2BP, HSP90AB1, HSPA4,
HSPA9, HSPB3, HSPB6, HSPBAP1, HTR3A, HTR5A, HUNK, HUWE1, HYCC2, HYKK, IBTK, ICA1L, ICAM4, ICAM5, ICE1, ID2, IDE, IDH1, IDH2, IDUA, IER3, IFFO1, IFI30, IFI6, IFITM1,
IFRD1, IFT122, IFT140, IFT81, IFTAP, IGF1R, IGF2BP3, IGFBP6, IGFL4, IGFLR1, IGLV1-47, IKBIP, IL13RA1, IL15, IL15RA, IL17RC, IL17RE, IL18BP, IL21R, IL6, IL6R, ILF3, ILKAP, ILRUN, IMP3,
IMP4, IMPA2, IMPDH1, INHBA, INKA2, INO80D, INO80E, INPP5F, INPP5J, INPP5K, INPPL1, INSIG2, INSM1, INSM2, INTS11, INTS15, INTS2, INTS3, INTS4, INTS5, INTS6, INTS6L, INTS8, IP6K2, IPCEF1,
IPMK, IPO13, IPO4, IPO8, IQCN, IQGAP1, IQGAP2, IQGAP3, IQSEC1, IQSEC2, IRF2, IRF2BP1, IRF3, IRF9, IRGQ, IRS2, IRS4, ISG15, ISG20, ISLR2, ISM1, IST1, ISYNA1, ITFG2, ITGA5,
ITGA7, ITGAD, ITGAV, ITGB1, ITGB3BP, ITGB8, ITIH4, ITM2B, ITPKC, ITPR1, ITPR2, ITPRIP, ITSN1, ITSN2, IZUMO1, IZUMO4, JADE1, JAKMIP2, JMJD1C, JMJD8, JOSD1, JPH1, JPT1, JRK, JUN,
KALRN, KANSL1L, KANSL3, KANTR, KARS1, KAT2B, KAT8, KATNB1, KAZALD1, KAZN, KBTBD11, KBTBD6, KBTBD7, KCNA2, KCNAB2, KCNB1, KCNB2, KCNC1, KCNC3, KCND1, KCND2, KCNG1, KCNG3, KCNH1, KCNH2,
KCNH3, KCNH5, KCNJ8, KCNK1, KCNMA1, KCNQ1, KCTD11, KCTD5, KCTD8, KDM2A, KDM2B, KDM3A, KDM3B, KDM4B, KDM5A, KDM6A, KDM6B, KDM7A, KDSR, KHDRBS1, KHNYN, KIAA0232, KIAA0319, KIAA0319L, KIAA0408,
KIAA0586, KIAA0753, KIAA0930, KIAA1217, KIAA1586, KIAA1671, KIF14, KIF18A, KIF1B, KIF5B, KIF6, KIFAP3, KIFC1, KLC1, KLF10, KLF13, KLF16, KLF7, KLHDC10, KLHDC2, KLHDC8A, KLHL12, KLHL2, KLHL20, KLHL21,
KLHL23, KLHL28, KLHL7, KLK10, KLK11, KLLN, KLRK1, KMT2A, KPNA7, KPNB1, KRABD2, KRABD3, KREMEN1, KRIT1, KRT10, KRT10-AS1, KRT13, KRT15, KRT17, KRT19, KRT36, KRT7, KRT75, KRT8, KRT80,
KRTAP19-1, KRTAP2-3, KRTAP2-4, KRTCAP2, KSR2, KXD1, L3MBTL3, LAMA3, LAMA4, LAMB3, LAMP1, LAMTOR4, LAPTM4B, LARP1, LARS1, LAS1L, LASP1, LATS1, LATS2, LBHD1, LCA5, LCMT1, LCN15, LCORL, LCP1,
LCP2, LDB3, LDHA, LDHD, LDLR, LDLRAP1, LEF1, LEMD3, LEPROTL1, LETM1, LETM2, LGALS1, LGI1, LGI3, LGMN, LGR4, LGR5, LGR6, LHFPL5, LHX4, LIG4, LIMA1, LIMCH1, LIMD2, LIMK1,
LIMS1, LIN28B, LIN37, LIN54, LIN7B, LIPC, LIPE, LLGL2, LMAN1L, LMBRD1, LMNA, LMNB1, LMNTD1, LMNTD2, LMO1, LMO4, LNPEP, LNX2, LOC645967, LONP1, LONRF1, LOXL1, LPIN1, LRATD2, LRBA,
LRCH4, LRFN2, LRFN4, LRIG2, LRMDA, LRP10, LRP11, LRP2BP, LRP5, LRP6, LRP8, LRRC23, LRRC27, LRRC28, LRRC37B, LRRC40, LRRC41, LRRC45, LRRC47, LRRC49, LRRC52, LRRC57, LRRC63, LRRC7, LRRC71,
LRRC8B, LRRC8C, LRRC8D, LRRC8E, LRRCC1, LRRN4CL, LRRTM2, LRTOMT, LRWD1, LSM11, LSM14A, LSM14B, LSM5, LSM6, LSMEM1, LSR, LTBP1, LTBP3, LTBP4, LTN1, LTV1, LXN, LY6G6C, LY6K, LYAR,
LYPD1, LYPD5, LYPD6B, LYPLA2, LYSMD4, LYST, LZIC, LZTS2, MAD1L1, MAD2L1BP, MADCAM1, MAEA, MAFG, MAFK, MAGEF1, MAGI1, MAGI2, MAGIX, MALT1, MAMDC4, MAML1, MAML3, MAN1A2, MAN1C1, MAN2A2,
MAN2C1, MANSC1, MAOA, MAP1A, MAP1B, MAP2K1, MAP2K3, MAP2K5, MAP3K11, MAP3K14, MAP3K20, MAP3K5, MAP3K6, MAP3K7, MAP3K7CL, MAP4, MAP4K1, MAP4K3, MAP7, MAPK12, MAPK14, MAPK3, MAPK4, MAPK8, MAPK8IP1,
MAPKAP1, MAPKAPK3, MAPKBP1, MAPRE1, MAPRE2, MAPRE3, MAPT, MARCHF10, MARCHF5, MARCHF7, MARCHF8, MARCOL, MARF1, MARK1, MARK3, MARK4, MASP1, MAST2, MAST4, MAT2B, MATCAP2, MATR3, MAZ, MBD1, MBD4,
MBD5, MBD6, MBLAC2, MBNL1, MBNL3, MCAM, MCAT, MCC, MCCC2, MCCD1, MCF2L, MCFD2, MCHR1, MCIDAS, MCM3AP, MCM9, MCOLN2, MCOLN3, MCRS1, MCTP1, MCTS1, MCUB, MDC1, MDFIC, MDM2,
MDM4, MECOM, MECR, MED1, MED10, MED12L, MED14, MED18, MED20, MED21, MED26, MEF2C, MEF2D, MEGF10, MEGF11, MEGF9, MEIS1, MEIS2, MEOX1, MEPCE, MET, METTL15, METTL17, METTL22, METTL25,
METTL2A, METTL6, METTL8, MEX3B, MFAP3, MFAP3L, MFHAS1, MFN1, MFN2, MFSD6, MGAT5, MGLL, MGST2, MGST3, MIA3, MIB1, MICALL1, MID2, MIDN, MIEF1, MIER1, MIF4GD, MINDY2, MIR1915HG, MIS12,
MIS18A, MKLN1, MKNK2, MKRN1, MKRN2OS, MKRN3, MLF2, MLH1, MLLT10, MLLT11, MLLT3, MLLT6, MMACHC, MMADHC, MME, MMP25, MN1, MNAT1, MNT, MNX1, MOB3A, MOB4, MORC2, MORC3, MORF4L1,
MOSPD1, MOV10, MOXD1, MPC2, MPDZ, MPG, MPLKIP, MPND, MPP1, MPP2, MPP7, MPV17L2, MPZL3, MRGBP, MROH8, MRPL1, MRPL13, MRPL18, MRPL22, MRPL24, MRPL28, MRPL3, MRPL34, MRPL38, MRPL39,
MRPL41, MRPL44, MRPL48, MRPL52, MRPL55, MRPL57, MRPL58, MRPS15, MRPS18B, MRPS2, MRPS23, MRPS27, MRPS28, MRPS31, MRPS33, MRPS6, MRRF, MRTFA, MRTFB, MSH2, MSI2, MSL1, MSL2, MSL3, MSX2,
MT-ND1, MT1X, MTARC1, MTBP, MTCL3, MTF2, MTFR2, MTG2, MTHFD1, MTHFD2L, MTHFR, MTHFS, MTIF3, MTMR14, MTMR4, MTMR8, MTMR9, MTNAP1, MTRES1, MTUS1, MTX1, MTX2, MUC12, MUTYH, MVB12A
